# PMC3513217 F2

Organism: Homo sapiens
Source: Enrichr library PFOCR Pathways 2023
Set type: genes read from a pathway figure of a published paper
Resource: https://pfocr.wikipathways.org/

Genes (13):
- CYP3A5 (cytochrome P450 family 3 subfamily A member 5)
- CYP3A16
- CYP3A4 (cytochrome P450 family 3 subfamily A member 4)
- ABCB1 (ATP binding cassette subfamily B member 1)
- CYP3A44
- ABCG2 (ATP binding cassette subfamily G member 2 (JR blood group))
- ABCC1 (ATP binding cassette subfamily C member 1 (ABCC1 blood group))
- APC (APC regulator of Wnt signaling pathway)
- ABCB1A
- ABCC2 (ATP binding cassette subfamily C member 2)
- CYP3A41B
- CYP3A11
- CYP3A41A

Study: PMC3513217
